Plestiodon skiltonianus: curated Gene Ontology annotations
Source: UniProt-GOA
Evidence codes: ISS sequence or structural similarity

muscle cell differentiation (biological process, GO:0042692)
- WNT-5B (Protein Wnt-5b): involved in, ISS

positive regulation of convergent extension involved in gastrulation (biological process, GO:1904105)
- WNT-5B: involved in, ISS

positive regulation of non-canonical Wnt signaling pathway (biological process, GO:2000052)
- WNT-5B: involved in, ISS

extracellular region (cellular component, GO:0005576)
- WNT-5A (Protein Wnt-5a): located in, ISS
- WNT-1 (Protein Wnt-1): located in, ISS
